Compound: su6656
Species: Homo sapiens
Database: DSigDB
Evidence: PubChem bioassay activity

Targets (30):
- APOBEC3G (apolipoprotein B mRNA editing enzyme catalytic subunit 3G): Potency 2.2258 uM; Potency 2.8022 uM
- MPHOSPH8 (M-phase phosphoprotein 8): Potency 17.7828 uM
- APLNR (apelin receptor)
- GMNN (geminin DNA replication inhibitor): Potency 10.3225 uM
- COPS5 (COP9 signalosome subunit 5)
- TDP1 (tyrosyl-DNA phosphodiesterase 1): Potency 3.2643 uM; Potency 4.6109 uM
- STAT6 (signal transducer and activator of transcription 6): Potency 2.5119 uM
- CRHBP (corticotropin releasing hormone binding protein)
- CYP1A2 (cytochrome P450 family 1 subfamily A member 2)
- KCNH2 (potassium voltage-gated channel subfamily H member 2): Potency 7.9433 uM
- DRD3 (dopamine receptor D3)
- TNNT2 (troponin T2, cardiac type)
- CYP3A4 (cytochrome P450 family 3 subfamily A member 4): Potency 5.0119 uM
- CRHR2 (corticotropin releasing hormone receptor 2)
- USP1 (ubiquitin specific peptidase 1): Potency 25.1189 uM; Potency 31.6228 uM; Potency 46.945 uM
- CFTR (CF transmembrane conductance regulator): AC50_uM 6.59 uM
- NFKB1 (nuclear factor kappa B subunit 1): Potency 1.5849 uM
- TNNC1 (troponin C1, slow skeletal and cardiac type)
- GPR183 (G protein-coupled receptor 183)
- TRHR (thyrotropin releasing hormone receptor)
- HBB (hemoglobin subunit beta): Potency 3.9811 uM
- OXTR (oxytocin receptor)
- DRD1 (dopamine receptor D1): Potency 12.5893 uM
- APOBEC3F (apolipoprotein B mRNA editing enzyme catalytic subunit 3F): Potency 2.2258 uM
- TNNI3 (troponin I3, cardiac type)
- EHMT2 (euchromatic histone lysine methyltransferase 2): Potency 11.2202 uM
- YES1 (YES proto-oncogene 1, Src family tyrosine kinase): Potency 0.0972 uM
- SMN2 (survival of motor neuron 2, centromeric): Potency 11.2202 uM
- IDE (insulin degrading enzyme)
- AVPR1A (arginine vasopressin receptor 1A)
